Organism: Homo sapiens
Source: miEAA, miRWalk GO mature

microRNAs (27):
hsa-miR-215-5p, hsa-miR-15b-5p, hsa-miR-1301-3p, hsa-miR-125b-5p, hsa-miR-30c-5p, hsa-miR-335-5p, hsa-miR-221-3p, hsa-miR-34a-5p, hsa-miR-128-3p, hsa-miR-21-5p, hsa-miR-96-5p, hsa-miR-29b-3p, hsa-miR-193b-3p, hsa-miR-503-5p, hsa-miR-1-3p, hsa-miR-192-5p, hsa-miR-16-5p, hsa-miR-10a-5p, hsa-miR-92a-3p, hsa-miR-18a-5p, hsa-miR-20a-5p, hsa-miR-30b-5p, hsa-miR-155-5p, hsa-miR-484, hsa-miR-98-5p,
hsa-miR-122-5p, hsa-miR-124-3p

microRNA set: GO0008378 galactosyltransferase activity
